Organism: Homo sapiens
Source: CellMarker 2.0
Tissue: Skin
Condition: normal

Marker genes (3):
- ARG1 (arginase 1): experiment (PMID 34721382)
- FN1 (fibronectin 1): experiment (PMID 34721382)
- Retnla: experiment (PMID 34721382)

Cell type: M2-like macrophage, Skin
Papers: Epithelial-Macrophage Crosstalk Initiates Sterile Inflammation in Embryonic Skin. Frontiers in immunology 2021 (PMID 34721382)
